Organism: Homo sapiens
Source: ChIP-Atlas target genes
Method: ChIP-seq peaks within 1 kb of the transcription start site, averaged over public experiments; at most 1,000 genes are listed

Genes ranked by mean peak score (27):
MTRNR2L2, MTRNR2L8, USP17L5, USP17L30, USP17L29, USP17L28, USP17L27, USP17L26, USP17L25, USP17L24, TNFRSF19, MTRNR2L9, RGPD2, RGPD1, PAXBP1, ADAMTSL1, USP17L22, USP17L20, ZMYM3, CRYBB2, FAP, MTRNR2L10, MTRNR2L1, CMSS1, ELMOD1,
BAIAP2L2, YJU2

Factor: HDAC9 (histone deacetylase 9)
